Phenotype: increased startle reflex
Species: Mus musculus
Database: Mouse Genome Informatics, Mammalian Phenotype annotations of single-gene genotypes
Description: reduced threshold or more severe reflex response to variable stimuli, often auditory; usually measured by amplitude of whole body flinch
Identifier: MP:0001488
Synonyms: increased startle response in acoustic startle test
Parent terms: is a abnormal startle reflex

Genes whose perturbation gives this phenotype (283):
- Abca2: Abca2<tm1Kdt>/Abca2<tm1Kdt> PMID:17060448
- Abcc5: Abcc5<em1(IMPC)H>/Abcc5<em1(IMPC)H>
- Abhd15: Abhd15<tm1b(KOMP)Wtsi>/Abhd15<tm1b(KOMP)Wtsi>
- Acbd3: Acbd3<tm1b(EUCOMM)Hmgu>/Acbd3<+>
- Adra2c: Adra2c<tm1Gsb>/Adra2c<tm1Gsb> PMID:9526020
- Afap1l2 (actin filament associated protein 1-like 2): Afap1l2<tm1b(KOMP)Wtsi>/Afap1l2<tm1b(KOMP)Wtsi>
- Akr7a5: Akr7a5<tm1b(EUCOMM)Hmgu>/Akr7a5<+>
- Ang: Ang<tm1.1(KOMP)Vlcg>/Ang<tm1.1(KOMP)Vlcg>
- Ap4e1: Ap4e1<tm1b(KOMP)Wtsi>/Ap4e1<tm1b(KOMP)Wtsi>
- Apoe: Apoe<tm1Unc>/Apoe<tm1Unc> PMID:15708438
- Arsj: Arsj<em1(IMPC)J>/Arsj<em1(IMPC)J>
- Atf7: Atf7<tm1Sis>/Atf7<tm1Sis> PMID:19893493; Atf7<tm2b(EUCOMM)Hmgu>/Atf7<tm2b(EUCOMM)Hmgu>
- Atp13a3 (ATPase type 13A3): Atp13a3<em1(IMPC)J>/Atp13a3<em1(IMPC)J>
- Atp1a2: Atp1a2<tm1.1Tmklh>/Atp1a2<+> PMID:26911348
- Atp1b1: Atp1b1<em1(IMPC)Mbp>/Atp1b1<+>
- Atxn7l1: Atxn7l1<em1(IMPC)J>/Atxn7l1<em1(IMPC)J>
- Auts2: Auts2<tm1Mhos>/Auts2<+> PMID:26717414
- B3galt2: B3galt2<tm1Dgen>/B3galt2<tm1Dgen>
- B4galnt2: B4galnt2<tm1Jbl>/B4galnt2<tm1Jbl> PMID:23118208
- Bahd1: Bahd1<tm2b(KOMP)Wtsi>/Bahd1<+>
- Bbs4 (Bardet-Biedl syndrome 4): Bbs4<tm1b(EUCOMM)Hmgu>/Bbs4<+>
- Bcl2l15: Bcl2l15<tm1b(EUCOMM)Hmgu>/Bcl2l15<tm1b(EUCOMM)Hmgu>
- Becn1: Becn1<tm1b(KOMP)Wtsi>/Becn1<+>
- Bex2 (brain expressed X-linked 2): Bex2<tm1b(EUCOMM)Hmgu>/Y; Bex2<tm1b(EUCOMM)Hmgu>/Bex2<tm1b(EUCOMM)Hmgu>
- Bfsp1 (beaded filament structural protein 1, in lens-CP94): Bfsp1<tm1b(EUCOMM)Wtsi>/Bfsp1<tm1b(EUCOMM)Wtsi>
- Bicral: Bicral<em1(IMPC)J>/Bicral<em1(IMPC)J>
- Bltp1: Bltp1<tm1b(EUCOMM)Hmgu>/Bltp1<+>
- Boc: Boc<tm1b(KOMP)Wtsi>/Boc<tm1b(KOMP)Wtsi>
- Brix1: Brix1<tm1b(KOMP)Mbp>/Brix1<+>
- Brms1 (breast cancer metastasis-suppressor 1): Brms1<tm1.1(KOMP)Vlcg>/Brms1<+>
- Cant1: Cant1<tm1b(EUCOMM)Hmgu>/Cant1<+>
- Cartpt: Cartpt<em1(IMPC)Mbp>/Cartpt<em1(IMPC)Mbp>
- Casp2: Casp2<em1(IMPC)Mbp>/Casp2<em1(IMPC)Mbp>
- Ccdc117: Ccdc117<em1(IMPC)J>/Ccdc117<em1(IMPC)J>
- Ccnt1: Ccnt1<em1(IMPC)J>/Ccnt1<em1(IMPC)J>
- Cct3: Cct3<em1(IMPC)Tcp>/Cct3<+>
- Cd22: Cd22<tm1b(EUCOMM)Wtsi>/Cd22<tm1b(EUCOMM)Wtsi>
- Cdc123: Cdc123<tm1b(KOMP)Wtsi>/Cdc123<+>
- Cdc37: Cdc37<em1(IMPC)J>/Cdc37<+>
- Cdh2: Cdh2<em1Obir>/Cdh2<em1Obir> PMID:34702855
- Cdk13: Cdk13<tm1b(EUCOMM)Hmgu>/Cdk13<+>
- Cdkn2aip (CDKN2A interacting protein): Cdkn2aip<em1(IMPC)J>/Cdkn2aip<em1(IMPC)J>; Cdkn2aip<em1(IMPC)J>/Cdkn2aip<+>
- Chrm4: Chrm4<tm1b(EUCOMM)Hmgu>/Chrm4<tm1b(EUCOMM)Hmgu>
- Cldn11: Cldn11<em1(IMPC)H>/Cldn11<em1(IMPC)H>
- Clk2: Clk2<em1(IMPC)Bay>/Clk2<em1(IMPC)Bay>
- Cndp2: Cndp2<em1(IMPC)Mbp>/Cndp2<em1(IMPC)Mbp>
- Cntnap4: Cntnap4<tm1Pele>/Cntnap4<+> PMID:24870235; Cntnap4<tm1Pele>/Cntnap4<tm1Pele> PMID:24870235
- Col11a2: Col11a2<tm1b(KOMP)Wtsi>/Col11a2<+>
- Colec12: Colec12<em1(IMPC)Mbp>/Colec12<em1(IMPC)Mbp>
- Comt: Comt<tm1(COMT)Xzho>/Comt<tm1(COMT)Xzho> PMID:24509724
- Cox20: Cox20<em1(IMPC)Tcp>/Cox20<+>
- Cpe (carboxypeptidase E): Cpe<tm1b(EUCOMM)Hmgu>/Cpe<tm1b(EUCOMM)Hmgu>
- Cplx2: Cplx2<tm1Bros>/Cplx2<tm1Bros> PMID:20412316
- Ctnna2 (catenin alpha 2): Ctnna2<cdf>/Ctnna2<cdf> PMID:12089526
- Cttnbp2nl: Cttnbp2nl<em1(IMPC)J>/Cttnbp2nl<em1(IMPC)J>
- Cyp7a1: Cyp7a1<tm1b(EUCOMM)Wtsi>/Cyp7a1<tm1b(EUCOMM)Wtsi>
- Dagla: Dagla<tm1a(EUCOMM)Wtsi>/Dagla<tm1a(EUCOMM)Wtsi>
- Dbnl: Dbnl<tm1b(KOMP)Wtsi>/Dbnl<tm1b(KOMP)Wtsi>
- Dgkk: Dgkk<em1(IMPC)Ics>/Y
- Dhtkd1: Dhtkd1<em1(IMPC)J>/Dhtkd1<em1(IMPC)J>
- Dhx30: Dhx30<tm1.1(KOMP)Vlcg>/Dhx30<+>
- Dis3: Dis3<tm1e.1(EUCOMM)Hmgu>/Dis3<+>
- Disc1: Disc1<tm1(DISC1/DISC1FP1,DISC1FP1/DISC1,DISC1)Xzho>/Disc1<del> PMID:24908665
- Dnajb11: Dnajb11<tm1b(EUCOMM)Wtsi>/Dnajb11<+>
- Drc11: Iqca1<em1(IMPC)J>/Iqca1<em1(IMPC)J>
- Drd1: Drd1<tm1Jcd>/Drd1<tm1Jcd> PMID:18644244
- Dusp7: Dusp7<tm1(KOMP)Wtsi>/Dusp7<tm1(KOMP)Wtsi>
- Dym: Dym<em1(IMPC)Tcp>/Dym<em1(IMPC)Tcp>
- E2f3: E2f3<tm1b(KOMP)Wtsi>/E2f3<+>
- Eftud2: Eftud2<tm1b(KOMP)Wtsi>/Eftud2<+>
- Ehmt1: Ehmt1<tm1Yshk>/Ehmt1<+> PMID:23175442
- Enpep: Enpep<tm1b(KOMP)Wtsi>/Enpep<tm1b(KOMP)Wtsi>
- Epb41l1 (erythrocyte membrane protein band 4.1 like 1): Epb41l1<tm1b(EUCOMM)Wtsi>/Epb41l1<tm1b(EUCOMM)Wtsi>
- Epm2a: Epm2a<tm1Kzy>/Epm2a<tm1Kzy> PMID:12019206
- Esd: Esd<em1(IMPC)J>/Esd<em1(IMPC)J>
- Esrra: Esrra<tm1.1(KOMP)Vlcg>/Esrra<tm1.1(KOMP)Vlcg>
- Exoc3l: Exoc3l<em1(IMPC)J>/Exoc3l<em1(IMPC)J>
- F2rl1: F2rl1<tm1b(EUCOMM)Wtsi>/F2rl1<tm1b(EUCOMM)Wtsi>
- Fam161a (family with sequence similarity 161, member A): Fam161a<tm1b(KOMP)Wtsi>/Fam161a<tm1b(KOMP)Wtsi>
- Fam43a: Fam43a<em1(IMPC)J>/Fam43a<em1(IMPC)J>
- Farp1: Farp1<tm1b(EUCOMM)Hmgu>/Farp1<tm1b(EUCOMM)Hmgu>
- Fbxo41: Fbxo41<tm1.1(KOMP)Vlcg>/Fbxo41<tm1.1(KOMP)Vlcg>
- Ficd: Ficd<tm1b(EUCOMM)Hmgu>/Ficd<tm1b(EUCOMM)Hmgu>
- Fign: Fign<fi>/Fign<fi>
- Fkbp1b (FK506 binding protein 1b): Fkbp1b<tm1b(EUCOMM)Hmgu>/Fkbp1b<tm1b(EUCOMM)Hmgu>
- Fmr1: Fmr1<tm1Cgr>/Fmr1<tm1Cgr> PMID:16055059; Fmr1<tm1Cgr>/Y PMID:16055059
- Gabra1: Gabra1<tm2Geh>/Gabra1<tm2Geh> PMID:15660664
- Gabra3: Gabra3<tm1Dgen>/Y
- Gcgr: Gcgr<tm1.1(KOMP)Vlcg>/Gcgr<tm1.1(KOMP)Vlcg>
- Gena151: Gena151/Gena151<+>
- Gena321: Gena321/Gena321<+>
- Gins4: Gins4<tm1b(EUCOMM)Hmgu>/Gins4<+>
- Glra1: Glra1<tm1Rah>/Glra1<+> PMID:12954867; Glra1<spd>/Glra1<spd> PMID:8733750; Glra1<tm1Betz>/Glra1<tm1Betz> PMID:17114051; 2 more
- Glrb: Glrb<spa>/Glrb<spa> PMID:8733750
- Gm12258: Gm12258<tm1b(EUCOMM)Hmgu>/Gm12258<tm1b(EUCOMM)Hmgu>
- Gmeb2: Gmeb2<em1(IMPC)J>/Gmeb2<+>
- Gng12: Gng12<em1(IMPC)J>/Gng12<em1(IMPC)J>
- Gng7: Gng7<tm1Lex>/Gng7<tm1Lex> PMID:12488442
- Gnptg: Gnptg<em1(IMPC)Mbp>/Gnptg<em1(IMPC)Mbp>
- Golga5: Golga5<tm1b(KOMP)Wtsi>/Golga5<tm1b(KOMP)Wtsi>
- Gpr52: Gpr52<tm1Kohi>/Gpr52<tm1Kohi> PMID:24587241
- Grhl2: Grhl2<em1(IMPC)Mbp>/Grhl2<+>
- Grik5: Grik5<tm1Dgen>/Grik5<tm1Dgen>
- Grin1: Grin1<tm1Bhk>/Grin1<tm1Bhk> PMID:15265649; Grin1<tm1Blt>/Grin1<tm1Blt> PMID:10818139; Grin1<tm1Bhk>/Grin1<tm1Bhk> PMID:22726567
- Grin2a (glutamate receptor, ionotropic, NMDA2A (epsilon 1)): Grin2a<tm1Mim>/Grin2a<tm1Mim> PMID:11488959
- Grin2b: Grin2b<tm1Mim>/Grin2b<+> PMID:11488959; Grin2b<tm1e.1(KOMP)Wtsi>/Grin2b<+>
- Grin2d: Grin2d<tm1Mim>/Grin2d<tm1Mim> PMID:11488959
- Gsta4 (glutathione S-transferase, alpha 4): Gsta4<tm1b(EUCOMM)Hmgu>/Gsta4<tm1b(EUCOMM)Hmgu>
- Gsto1: Gsto1<em1(IMPC)J>/Gsto1<em1(IMPC)J>
- H2az1: H2az1<em1(IMPC)J>/H2az1<+>
- H3f3b: H3f3b<tm1.1(KOMP)Mbp>/H3f3b<tm1.1(KOMP)Mbp>
- Herpud2: Herpud2<tm1.1(KOMP)Vlcg>/Herpud2<tm1.1(KOMP)Vlcg>
- Hgsnat: Hgsnat<em4(IMPC)Tcp>/Hgsnat<em4(IMPC)Tcp>
- Hif1an: Hif1an<em1(IMPC)Mbp>/Hif1an<em1(IMPC)Mbp>
- Hmbs: Hmbs<tm1b(EUCOMM)Hmgu>/Hmbs<+>
- Id3: Id3<em1(IMPC)Mbp>/Id3<em1(IMPC)Mbp>
- Iffo2: Iffo2<em1(IMPC)J>/Iffo2<em1(IMPC)J>
- Ifit3: Ifit3<em1(IMPC)Tcp>/Ifit3<em1(IMPC)Tcp>
- Ift81: Ift81<tm1b(EUCOMM)Wtsi>/Ift81<+>
- Igf2bp3: Igf2bp3<em1(IMPC)J>/Igf2bp3<em1(IMPC)J>
- Il1a: Il1a<tm1b(EUCOMM)Wtsi>/Il1a<tm1b(EUCOMM)Wtsi>
- Iqgap2: Iqgap2<tm1b(KOMP)Wtsi>/Iqgap2<tm1b(KOMP)Wtsi>
- Irgc: Irgc<em1(IMPC)Tcp>/Irgc<em1(IMPC)Tcp>
- Itk: Itk<em1(IMPC)Mbp>/Itk<em1(IMPC)Mbp>
- Jakmip2: Jakmip2<em1(IMPC)J>/Jakmip2<em1(IMPC)J>
- Jmjd6: Jmjd6<tm1b(EUCOMM)Wtsi>/Jmjd6<+>
- Kcna1: Kcna1<tm1Tem>/Kcna1<tm1Tem> PMID:9581771; Kcna1<mceph>/Kcna1<mceph> PMID:17250763; Kcna1<tm1Tem>/Kcna1<tm1Tem> PMID:17250763
- Kcnj10: Kcnj10<tm1b(KOMP)Wtsi>/Kcnj10<+>
- Kif1b: Kif1b<tm1b(KOMP)Wtsi>/Kif1b<+>
- Kpna4: Kpna4<em1(IMPC)J>/Kpna4<em1(IMPC)J>
- Lama1: Lama1<tm2b(EUCOMM)Hmgu>/Lama1<+>
- Laptm4b: Laptm4b<tm1e.1(KOMP)Wtsi>/Laptm4b<+>
- Llgl2: Llgl2<tm1b(KOMP)Wtsi>/Llgl2<+>
- Lmtk3: Lmtk3<tm1Tya>/Lmtk3<tm1Tya> PMID:24760852
- Lrfn2: Lrfn2<tm1.1Jaru>/Lrfn2<tm1.1Jaru> PMID:28604739
- Lrrc41: Lrrc41<em1(IMPC)J>/Lrrc41<em1(IMPC)J>
- Lrrc63: Lrrc63<em1(IMPC)J>/Lrrc63<em1(IMPC)J>
- Mapk6: Mapk6<em1(IMPC)Mbp>/Mapk6<+>
- Mboat1: Mboat1<em1(IMPC)Bay>/Mboat1<em1(IMPC)Bay>
- Meis1 (Meis homeobox 1): Meis1<tm1b(EUCOMM)Hmgu>/Meis1<+>
- Mid1 (midline 1): Mid1<tm1Mero>/Y PMID:20181585
- Miga1: Miga1<tm1b(EUCOMM)Wtsi>/Miga1<tm1b(EUCOMM)Wtsi>
- Mipep: Mipep<em1(IMPC)Mbp>/Mipep<+>
- Mob2 (MOB kinase activator 2): Mob2<tm1b(KOMP)Wtsi>/Mob2<+>
- Moxd1: Moxd1<tm2b(KOMP)Wtsi>/Moxd1<tm2b(KOMP)Wtsi>
- Mpped2: Mpped2<em1(IMPC)J>/Mpped2<em1(IMPC)J>
- Msh5: Msh5<tm1b(EUCOMM)Wtsi>/Msh5<tm1b(EUCOMM)Wtsi>
- Mtmr3: Mtmr3<tm1b(EUCOMM)Hmgu>/Mtmr3<tm1b(EUCOMM)Hmgu>
- Mybbp1a: Mybbp1a<tm1b(EUCOMM)Hmgu>/Mybbp1a<+>
- Myc (Myc proto-oncogene, bHLH transcription factor): Myc<em1(IMPC)Kmpc>/Myc<+>
- Myt1l: Myt1l<em1Mwer>/Myt1l<+> PMID:35538503
- Naaladl2: Naaladl2<em1(IMPC)Tcp>/Naaladl2<em1(IMPC)Tcp>
- Ncoa7: Ncoa7<tm1.1(KOMP)Vlcg>/Ncoa7<tm1.1(KOMP)Vlcg>
- Nfatc3 (nuclear factor of activated T cells, cytoplasmic, calcineurin dependent 3): Nfatc3<tm1b(EUCOMM)Hmgu>/Nfatc3<+>
- Nhs: Nhs<em1(IMPC)Tcp>/Y; Nhs<em1(IMPC)Tcp>/Nhs<em1(IMPC)Tcp>
- Nlk: Nlk<tm2b(KOMP)Wtsi>/Nlk<+>
- Nol8: Nol8<tm1b(EUCOMM)Hmgu>/Nol8<+>
- Nolc1: Nolc1<tm1b(EUCOMM)Wtsi>/Nolc1<tm1b(EUCOMM)Wtsi>
- Notch1: Notch1<tm1b(EUCOMM)Hmgu>/Notch1<+>
- Npas3: Npas3<tm1b(KOMP)Wtsi>/Npas3<+>
- Npc1: Npc1<nmf164>/Npc1<nmf164> PMID:22048958; Npc1<m1N>/Npc1<m1N> PMID:22048958
- Nsd3: Nsd3<tm1b(EUCOMM)Hmgu>/Nsd3<tm1b(EUCOMM)Hmgu>
- Nufip2: Nufip2<em1(IMPC)J>/Nufip2<+>
- Nxph3: Nxph3<tm1.1Mami>/Nxph3<tm1.1Mami> PMID:16055736
- Oplah: Oplah<tm1b(KOMP)Wtsi>/Oplah<tm1b(KOMP)Wtsi>
- Ostf1 (osteoclast stimulating factor 1): Ostf1<tm1b(EUCOMM)Hmgu>/Ostf1<tm1b(EUCOMM)Hmgu>
- Otoa: Otoa<tm1.1(KOMP)Vlcg>/Otoa<tm1.1(KOMP)Vlcg>
- Paqr6: Paqr6<tm1b(KOMP)Wtsi>/Paqr6<tm1b(KOMP)Wtsi>
- Pcm1: Pcm1<em1(IMPC)Tcp>/Pcm1<em1(IMPC)Tcp>
- Peak1: Peak1<em1(IMPC)J>/Peak1<em1(IMPC)J>
- Pgpep1: Pgpep1<em1(IMPC)J>/Pgpep1<em1(IMPC)J>
- Phldb2: Phldb2<em1(IMPC)H>/Phldb2<em1(IMPC)H>
- Phlpp2: Phlpp2<em1(IMPC)H>/Phlpp2<em1(IMPC)H>
- Pkig: Pkig<tm1b(EUCOMM)Hmgu>/Pkig<tm1b(EUCOMM)Hmgu>
- Pkn2: Pkn2<tm1b(KOMP)Wtsi>/Pkn2<+>
- Pla2g5: Pla2g5<em1(IMPC)Ccpcz>/Pla2g5<em1(IMPC)Ccpcz>
- Plekha5: Plekha5<em1(IMPC)Tcp>/Plekha5<em1(IMPC)Tcp>
- Plscr1: Plscr1<tm1b(EUCOMM)Hmgu>/Plscr1<tm1b(EUCOMM)Hmgu>
- Pmel: Pmel<tm1b(EUCOMM)Wtsi>/Pmel<tm1b(EUCOMM)Wtsi>
- Ppargc1a (peroxisome proliferative activated receptor, gamma, coactivator 1 alpha): Ppargc1a<tm1Brsp>/Ppargc1a<tm1Brsp> PMID:15454086
- Ppy: Ppy<tm1b(KOMP)Wtsi>/Ppy<tm1b(KOMP)Wtsi>
- Prep: Prep<tm1Dgen>/Prep<tm1Dgen>
- Prex2: Prex2<Gt(RRD186)Byg>/Prex2<Gt(RRD186)Byg> PMID:18334636
- Prkg1: Prkg1<tm1b(KOMP)Wtsi>/Prkg1<+>
- Prodh: Prodh<m1Kara>/Prodh<m1Kara> PMID:10192398
- Prpf40a: Prpf40a<em1(IMPC)J>/Prpf40a<+>
- Psen1: Psen1<tm1Tak>/Psen1<tm1Tak> PMID:15908021; Psen1<tm1.1(KOMP)Vlcg>/Psen1<+>
- Pspc1: Pspc1<em1(IMPC)Mbp>/Pspc1<em1(IMPC)Mbp>
- Ptger1: Ptger1<tm1Sna>/Ptger1<tm1Sna> PMID:16247016
- Ptpra: Ptpra<tm1b(EUCOMM)Hmgu>/Ptpra<tm1b(EUCOMM)Hmgu>
- Pum2: Pum2<tm1b(KOMP)Wtsi>/Pum2<tm1b(KOMP)Wtsi>
- Rab10: Rab10<em1(IMPC)J>/Rab10<+>
- Rab5a: Rab5a<tm1b(KOMP)Wtsi>/Rab5a<tm1b(KOMP)Wtsi>
- Rab5b: Rab5b<em1(IMPC)J>/Rab5b<em1(IMPC)J>
- Rabl2 (RAB, member RAS oncogene family-like 2): Rabl2<tm1.1(KOMP)Wtsi>/Rabl2<tm1.1(KOMP)Wtsi>
- Rbm6: Rbm6<em1(IMPC)J>/Rbm6<em1(IMPC)J>
- Rell1: Rell1<em1(IMPC)J>/Rell1<em1(IMPC)J>
- Rgl1 (ral guanine nucleotide dissociation stimulator,-like 1): Rgl1<em1(IMPC)Mbp>/Rgl1<+>
- Rgs18 (regulator of G-protein signaling 18): Rgs18<tm1.1Ics>/Rgs18<tm1.1Ics> PMID:25405900
- Rgsc1771: Rgsc1771/Rgsc1771<+>
- Rilpl1: Rilpl1<tm1b(EUCOMM)Hmgu>/Rilpl1<tm1b(EUCOMM)Hmgu>
- Rln3: Rln3<tm1Mast>/Rln3<tm1Mast> PMID:21887138
- Rnaseh2a: Rnaseh2a<em1(IMPC)Tcp>/Rnaseh2a<+>
- Rnf166: Rnf166<em1(IMPC)J>/Rnf166<em1(IMPC)J>
- Rnf187: Rnf187<em1(IMPC)J>/Rnf187<em1(IMPC)J>
- Rnf41 (ring finger protein 41): Rnf41<em1(IMPC)Bay>/Rnf41<em1(IMPC)Bay>
- Rnps1: Rnps1<em1(IMPC)Hmgu>/Rnps1<+>
- Rps26: Rps26<tm2b(EUCOMM)Hmgu>/Rps26<tm2b(EUCOMM)Hmgu>
- Ryr2: Ryr2<tm1b(KOMP)Wtsi>/Ryr2<+>
- Sacs: Sacs<em1(IMPC)Tcp>/Sacs<+>
- Sarnp: Sarnp<tm1b(EUCOMM)Hmgu>/Sarnp<+>
- Sec61a2 (SEC61 translocon subunit alpha 2): Sec61a2<em1(IMPC)J>/Sec61a2<em1(IMPC)J>
- Secisbp2l: Secisbp2l<em1(IMPC)J>/Secisbp2l<em1(IMPC)J>
- Sema3f: Sema3f<tm1b(EUCOMM)Hmgu>/Sema3f<tm1b(EUCOMM)Hmgu>
- Senp7: Senp7<tm1b(EUCOMM)Hmgu>/Senp7<tm1b(EUCOMM)Hmgu>
- Septin5: Septin5<tm1Wtr>/Septin5<tm1Wtr> PMID:19240081
- Sgip1: Sgip1<tm1b(EUCOMM)Hmgu>/Sgip1<tm1b(EUCOMM)Hmgu>
- Sgsh: Sgsh<em3(IMPC)Tcp>/Sgsh<em3(IMPC)Tcp>
- Shank3 (SH3 and multiple ankyrin repeat domains 3): Shank3<tm2.2Yhj>/Shank3<tm2.2Yhj> PMID:27161151
- Sipa1l1: Sipa1l1<tm1Taki>/Sipa1l1<tm1Taki> PMID:35121636
- Slc17a7: Slc17a7<tm1Edw>/Slc17a7<tm1Edw> PMID:15118123
- Slc25a10: Slc25a10<tm1b(EUCOMM)Wtsi>/Slc25a10<tm1b(EUCOMM)Wtsi>
- Slc29a3: Slc29a3<em1(IMPC)Mbp>/Slc29a3<em1(IMPC)Mbp>
- Slc2a3: Slc2a3<Gt(XG611)Byg>/Slc2a3<+> PMID:18780771
- Slc4a10: Slc4a10<tm1b(KOMP)Wtsi>/Slc4a10<tm1b(KOMP)Wtsi>
- Slc4a8: Slc4a8<em1(IMPC)Mbp>/Slc4a8<em1(IMPC)Mbp>
- Slc6a1 (solute carrier family 6 (neurotransmitter transporter, GABA), member 1): Slc6a1<tm1Mlit>/Slc6a1<tm1Mlit> PMID:16683252
- Slc6a4: Slc6a4<tm2.1Rbl>/Slc6a4<tm2.1Rbl> PMID:22431635
- Slc9d1: Tmco3<tm1b(KOMP)Wtsi>/Tmco3<tm1b(KOMP)Wtsi>
- Snap23: Snap23<tm1b(EUCOMM)Wtsi>/Snap23<+>
- Spg11: Spg11<em1(IMPC)J>/Spg11<em1(IMPC)J>
- Spin1: Spin1<tm1.1(KOMP)Vlcg>/Spin1<+>
- Spryd3: Spryd3<tm1b(EUCOMM)Hmgu>/Spryd3<tm1b(EUCOMM)Hmgu>
- Spta1: Spta1<em1(IMPC)Bay>/Spta1<+>
- Src: Src<inl>/Src<inl> PMID:26464974
- Srr: Srr<tm1.2Jtc>/Srr<tm1.2Jtc> PMID:19065142
- Ss18 (SS18, subunit of BAF chromatin remodeling complex): Ss18<em1(IMPC)J>/Ss18<+>
- Ssbp2: Ssbp2<tm1b(KOMP)Wtsi>/Ssbp2<tm1b(KOMP)Wtsi>
- Stambp: Stambp<tm1b(EUCOMM)Hmgu>/Stambp<+>
- Stim2: Stim2<tm1.1(KOMP)Vlcg>/Stim2<+>
- Stx1a: Stx1a<tm1Tfuj>/Stx1a<tm1Tfuj> PMID:20576034; Stx1a<tm1Tfuj>/Stx1a<+> PMID:20576034
- Sufu: Sufu<tm1b(KOMP)Wtsi>/Sufu<+>
- Susd6: Susd6<tm1b(KOMP)Wtsi>/Susd6<tm1b(KOMP)Wtsi>
- Syncrip: Syncrip<tm1b(EUCOMM)Hmgu>/Syncrip<+>
- Syngap1: Syngap1<tm1Rlh>/Syngap1<+> PMID:19145222
- Tap1: Tap1<tm2b(EUCOMM)Hmgu>/Tap1<tm2b(EUCOMM)Hmgu>
- Tcf4: Tcf4<tm1Zhu>/Tcf4<+> PMID:27568567
- Tdrkh: Tdrkh<tm1b(KOMP)Wtsi>/Tdrkh<tm1b(KOMP)Wtsi>
- Thra: Thra<tm1b(EUCOMM)Wtsi>/Thra<+>
- Timp4: Timp4<em1(IMPC)Mbp>/Timp4<em1(IMPC)Mbp>
- Tmem72: Tmem72<tm1b(KOMP)Wtsi>/Tmem72<tm1b(KOMP)Wtsi>
- tmgc11: tmgc11/tmgc11 PMID:17629744
- Tmub2: Tmub2<tm1b(KOMP)Wtsi>/Tmub2<tm1b(KOMP)Wtsi>
- Tnks2 (tankyrase, TRF1-interacting ankyrin-related ADP-ribose polymerase 2): Tnks2<tm1b(KOMP)Wtsi>/Tnks2<tm1b(KOMP)Wtsi>
- Trp53: Trp53<tm1b(EUCOMM)Hmgu>/Trp53<tm1b(EUCOMM)Hmgu>
- Ttbk1: Ttbk1<em1(IMPC)J>/Ttbk1<em1(IMPC)J>
- Ttc17: Ttc17<em1(IMPC)J>/Ttc17<em1(IMPC)J>
- Ube2a (ubiquitin-conjugating enzyme E2A): Ube2a<tm1.1(KOMP)Vlcg>/Ube2a<tm1.1(KOMP)Vlcg>
- Ube2h: Ube2h<tm1b(EUCOMM)Hmgu>/Ube2h<+>
- Ube2j2: Ube2j2<em1(IMPC)Rbrc>/Ube2j2<em1(IMPC)Rbrc>
- Ubl7: Ubl7<em1(IMPC)Tcp>/Ubl7<em1(IMPC)Tcp>
- Ubn1: Ubn1<em1(IMPC)J>/Ubn1<em1(IMPC)J>
- Ubr7: Ubr7<em1(IMPC)Tcp>/Ubr7<em1(IMPC)Tcp>
- Uchl1: Uchl1<tm1b(EUCOMM)Hmgu>/Uchl1<+>
- Ucn: Ucn<tm1Brd>/Ucn<tm1Brd> PMID:12192058
- Vdac1: Vdac1<tm1b(EUCOMM)Wtsi>/Vdac1<+>
- Vps13b: Vps13b<em1(IMPC)Tcp>/Vps13b<em1(IMPC)Tcp>
- Wbp1l: Wbp1l<tm2b(EUCOMM)Hmgu>/Wbp1l<tm2b(EUCOMM)Hmgu>
- Wdr38: Wdr38<em1(IMPC)J>/Wdr38<em1(IMPC)J>
- Whl: Whl/Whl<+> PMID:8821757
- Zbtb12: Zbtb12<em1(IMPC)J>/Zbtb12<em1(IMPC)J>
- Zbtb24: Zbtb24<tm1b(EUCOMM)Hmgu>/Zbtb24<+>
- Zbtb5: Zbtb5<tm2b(EUCOMM)Hmgu>/Zbtb5<tm2b(EUCOMM)Hmgu>
- Zfp119a: Zfp119a<tm1b(EUCOMM)Hmgu>/Zfp119a<tm1b(EUCOMM)Hmgu>
- Zfp422: Zfp422<em1(IMPC)J>/Zfp422<em1(IMPC)J>
- Zfp462: Zfp462<em1(IMPC)Tcp>/Zfp462<+>
- Zfp524 (zinc finger protein 524): Zfp524<em1(IMPC)J>/Zfp524<em1(IMPC)J>
- Zfp629: Zfp629<em1(IMPC)Tcp>/Zfp629<em1(IMPC)Tcp>
- Zfp69: Zfp69<tm1b(EUCOMM)Hmgu>/Zfp69<tm1b(EUCOMM)Hmgu>
- Zfp91: Zfp91<em1(IMPC)Tcp>/Zfp91<+>
- Zic2: Zic2<tm1Jaru>/Zic2<+> PMID:11699604
- Zmym2: Zmym2<em1(IMPC)J>/Zmym2<+>
- Zscan10: Zscan10<Gt(285B6)1.1Cmhd>/Zscan10<Gt(285B6)1.1Cmhd> PMID:25111779
